Ataxin-2 messenger RNA (ATXN2 mRNA)
Therapeutic Target Database, clinical trial target

Gene: ATXN2
Synonyms: Spinocerebellar ataxia type 2 protein (mRNA); Trinucleotide repeat-containing gene 13 protein (mRNA)
Class: mRNA target
Function: Involved in EGFR trafficking, acting as negative regulator of endocytic EGFR internalization at the plasma membrane. {ECO:0000269|PubMed:18602463}.

Drugs by highest clinical status
Phase 2: BIIB105
